# oxygen binding

Organism: Xenopus tropicalis
Source: Gene Ontology annotations
Aspect: molecular function
Evidence codes: IBA biological aspect of ancestor; IEA electronic annotation

Binding to oxygen (O2).

Genes annotated directly (2):
- ngb (neuroglobin): enables, IEA; IBA
- xgb (x globin): enables, IEA; IBA

Genes annotated directly: enables, IEA (21):
XB5745823, hba3, hbd, cyp2a6.13, cygb, LOC100216007, hba4, hba-l3, hbg1, LOC101735171, hbe1.2, hba-l5, gby, cyp2a6.12, hba2, adgb, hbe1, hbg2, hba-l4, hbz, hba1

Identifier: GO:0019825
Parent terms: is a small molecule binding
